Organism: Danio rerio
Source: Alliance of Genome Resources disease annotations
Evidence codes: IEA electronic annotation

Associated genes (1):
- pik3cd (phosphatidylinositol-4,5-bisphosphate 3-kinase, catalytic subunit delta): implicated via orthology, IEA based on PIK3CD (Hsa), Pik3cd (Mmu)

Disease: immunodeficiency 14
A combined T cell and B cell immunodeficiency characterized by B- and T-cell abnormalities and onset of recurrent sinopulmonary and other infections in early childhood that has material basis in heterozygous activating mutation in the PIK3CD gene on chromosome 1p36.22.
Identifier: DOID:0111936
Synonyms: activated PI3K-delta syndrome; APDS; APDS (Activated PI3K-delta Syndrome); APD Syndrome; IMD14; p110-delta-activating mutation causing senescent T cells, lymphadenopathy, and immunodeficiency
Parent terms: is a autosomal dominant disease; is a combined T cell and B cell immunodeficiency
